stomach (part 5 of 7)
Mus musculus, Alliance of Genome Resources curated wild-type expression

Identifier: EMAPA:17021
Parent terms: part of gut; part of foregut
Child terms with annotated genes: stomach mesenchyme (111); stomach epithelium (249); stomach mesentery (498); stomach vascular element (3); stomach glandular region (60); stomach proventricular region (76); stomach pyloric region (464); stomach fundus (463); stomach lumen (7); body of stomach (6); stomach cardiac region (8); stomach region (599); stomach wall (114); stomach muscularis externa (14); limiting ridge of stomach (1)
Aspect: anatomical structure
Further genes annotated only to more specific terms: 475

Genes expressed here, continued:
- Colec10: (TS28, RT-PCR) PMID:12450124
- Lgi4: (TS28, knock-in reporter) PMID:24194600
- Polr1e: (TS22, RNA in situ) PMID:14681479
- Nepn: (TS24, RNA in situ) PMID:19877272; (TS17, RNA in situ) PMID:25209250; 4 more
- Cox7c: (TS28, knock-in reporter) PMID:24194600; (TS22, RNA in situ) PMID:14681479
- Ptpn23: (TS20, knock-in reporter) PMID:19378249
- Carf: (TS28, knock-in reporter) PMID:24194600
- Ccdc92: (TS28, knock-in reporter) PMID:24194600
- Tgds: (TS22, RNA in situ) PMID:14681479
- Sh2d7: (TS28, knock-in reporter) PMID:24194600
- Bhlhe41: (TS28, RT-PCR) PMID:12657651
- Nin: (TS28, knock-in reporter) PMID:24194600
- Angptl1: (TS28, RT-PCR) PMID:17676644
- Adam28: (TS23, RT-PCR) PMID:11867223; (TS28, RT-PCR) PMID:11867223; 1 more
- Cyp2f2: (TS22, RNA in situ) PMID:14681479
- Epas1: (TS28, knock-in reporter) PMID:24194600
- Pip4k2c: (TS28, knock-in reporter) PMID:24194600
- Srgap3: (TS22, RNA in situ) PMID:14681479
- Uqcrfs1: (TS22, RNA in situ) PMID:14681479
- Cacna2d3: (TS28, RT-PCR); (TS28, knock-in reporter) PMID:24194600
- Mageh1: (TS22, RNA in situ) PMID:14681479
- Phlda1: (TS23, RNA in situ) PMID:21267068
- Crygs: (TS28, knock-in reporter) PMID:24194600
- Gucy1a1: (TS23, RNA in situ) PMID:21267068; (TS22, RNA in situ) PMID:14681479
- Taf1d: (TS22, RNA in situ) PMID:14681479
- Pawr: (TS28, knock-in reporter) PMID:24194600
- Lmo4: (TS28, immunohistochemistry) PMID:15805422
- Grsf1 (G-rich RNA sequence binding factor 1): (TS28, RT-PCR) PMID:18593884
- Dnttip1: (TS28, knock-in reporter) PMID:24194600
- Itga9: (TS23, RNA in situ) PMID:21267068
- Atf1: (TS26, western) PMID:12015964
- Ugt1a6b: (TS23, RNA in situ) PMID:21267068; (TS22, RNA in situ) PMID:14681479
- Cnot1: (TS22, RNA in situ) PMID:14681479; (TS28, western) PMID:21741365
- Tmem119: (TS28, knock-in reporter) PMID:24194600
- Gcnt2: (TS22, RNA in situ) PMID:14681479
- Zbtb4: (TS28, knock-in reporter) PMID:24194600
- Zfp609: (TS28, knock-in reporter) PMID:24194600
- Aldh3a2: (TS22, RNA in situ) PMID:14681479
- Tubb4a: (TS22, RNA in situ) PMID:14681479
- Sema3a: (TS22, RNA in situ) PMID:14681479
- Ccnt2: (TS28, knock-in reporter) PMID:24194600
- Rab11fip3: (TS28, RT-PCR) PMID:17089410
- Pes1: (TS28, knock-in reporter) PMID:24194600
- Sulf2: (TS22, RNA in situ) PMID:20503373
- Slc37a4: (TS28, northern) PMID:9822626
- Kcne2: (TS28, RT-PCR) PMID:12466854; (TS22, RNA in situ) PMID:14681479
- Nt5dc3: (TS28, western) PMID:15827139
- Tff1: (TS28, RT-PCR) PMID:12466854; (TS22, RNA in situ) PMID:14681479
- Zcchc18: (TS23, RNA in situ) PMID:21267068
- Akap11: (TS28, knock-in reporter) PMID:24194600
- Vps26c: (TS22, RNA in situ) PMID:14681479; (TS28, RT-PCR) PMID:12466854
- Pdzd8 (PDZ domain containing 8): (TS28, knock-in reporter) PMID:24194600
- Pnp: (TS22, RNA in situ) PMID:14681479
- Nrgn: (TS28, RT-PCR) PMID:20693275
- Efnb1 (ephrin B1): (TS22, RNA in situ) PMID:14681479; (TS23, RNA in situ) PMID:21267068
- Rnf10: (TS28, knock-in reporter) PMID:24194600
- Nmt2: (TS28, northern) PMID:15753093
- Cfi: (TS28, knock-in reporter) PMID:24194600
- Slc35g1: (TS28, knock-in reporter) PMID:24194600
- Wnt8a (WNT family member 8A): (TS22, RNA in situ) PMID:14681479
- Nt5c2 (5'-nucleotidase, cytosolic II): (TS22, RNA in situ) PMID:14681479
- Smc2: (TS22, RNA in situ) PMID:14681479
- Fgd5: (TS28, RT-PCR) PMID:22328776
- Neurog1: (TS22, RNA in situ) PMID:17953485
- Hoxa3: (TS21, RT-PCR) PMID:16971476; (TS25, RT-PCR) PMID:16971476; 4 more
- Col15a1: (TS23, RNA in situ) PMID:21267068
- Got2: (TS22, RNA in situ) PMID:14681479
- Cpxm1: (TS22, RNA in situ) PMID:14681479
- Lrrk1: (TS28, knock-in reporter) PMID:24194600; (TS28, northern) PMID:18045479
- Arl15: (TS28, knock-in reporter) PMID:24194600
- Chi3l1: (TS28, RT-PCR) PMID:25294623
- Neat1: (TS28, RNA in situ) PMID:21444682; (TS26, RNA in situ) PMID:21444682; 1 more
- Dgkz: (TS22, RNA in situ) PMID:14681479
- Htr3b: (TS28, knock-in reporter) PMID:24194600
- Fth1: (TS22, RNA in situ) PMID:14681479; (TS28, knock-in reporter) PMID:24194600
- Mid1ip1: (TS28, knock-in reporter) PMID:24194600
- Hoxb1: (TS18, RT-PCR) PMID:16971476; (TS21, RT-PCR) PMID:16971476; 2 more
- Rtraf (RNA transcription, translation and transport factor): (TS28, knock-in reporter) PMID:24194600
- Pcdh9: (TS28, knock-in reporter) PMID:24194600; (TS22, RNA in situ) PMID:14681479
- Ncoa5: (TS28, knock-in reporter) PMID:24194600
- Cyren: (TS28, knock-in reporter) PMID:24194600
- Uqcrh: (TS22, RNA in situ) PMID:14681479; (TS23, RNA in situ) PMID:21267068
- Barx1: (TS21, RT-PCR) PMID:22266179; (TS21, RT-PCR) PMID:15809042; 23 more
- Prickle2: (TS28, RT-PCR) PMID:17868671
- Mapkbp1: (TS22, RNA in situ) PMID:14681479; (TS28, knock-in reporter) PMID:24194600
- Cldn17: (TS23, RT-PCR) PMID:22275141
- Desi2: (TS28, western) PMID:23567336
- Phox2a: (TS22, RNA in situ) PMID:14681479
- Gmfg: (TS28, northern) PMID:16873721
- Ints15 (integrator complex subunit 15): (TS23, RNA in situ) PMID:21267068
- Hk1: (TS22, RNA in situ) PMID:14681479; (TS22, RNA in situ) PMID:17626619
- Klc1: (TS23, RNA in situ) PMID:21267068
- Cpn1: (TS28, knock-in reporter) PMID:24194600; (TS22, RNA in situ) PMID:17626619; 1 more
- Chrm3: (TS22, RNA in situ) PMID:14681479
- Slk (STE20-like kinase): (TS23, RNA in situ) PMID:21267068
- Nop10: (TS28, knock-in reporter) PMID:24194600
- Cacna1b: (TS28, knock-in reporter) PMID:24194600
- 2810429I04Rik: (TS27, RT-PCR) PMID:30553885
- Sox8: (TS23, RNA in situ) PMID:21267068
- Kif20a: (TS28, knock-in reporter) PMID:24194600
- Atp5mk: (TS28, knock-in reporter) PMID:24194600
- Helz2: (TS22, RNA in situ) PMID:14681479
- Cldn23: (TS23, RT-PCR) PMID:22275141
- Lbr: (TS28, northern) PMID:18621876
- Clcn5: (TS28, RT-PCR) PMID:28077597
- Bambi: (TS22, RNA in situ) PMID:14681479
- Cck: (TS28, RT-PCR); (TS28, knock-in reporter) PMID:24194600
- Ets1: (TS22, RNA in situ) PMID:14681479; (TS28, northern) PMID:7689222; 2 more
- Rbp4: (TS28, knock-in reporter) PMID:24194600
- Sfrp5: (TS22, RNA in situ) PMID:19877272
- Spcs2: (TS22, RNA in situ) PMID:14681479
- Plcl2: (TS22, RNA in situ) PMID:14681479
- Pold1: (TS22, RNA in situ) PMID:14681479
- Adcy4: (TS28, RT-PCR); (TS22, RNA in situ) PMID:14681479
- Rad51ap1: (TS28, knock-in reporter) PMID:24194600
- Lta4h: (TS28, knock-in reporter) PMID:24194600; (TS22, RNA in situ) PMID:14681479
- Slc18a2: (TS22, RNA in situ) PMID:14681479
- Pde8b: (TS22, RNA in situ) PMID:14681479
- Onecut2: (TS20, RNA in situ) PMID:12971999
- Pole3: (TS22, RNA in situ) PMID:14681479
- Smagp: (TS28, knock-in reporter) PMID:24194600
- Ankrd27: (TS28, RT-PCR) PMID:16525121
- P4hb: (TS22, RNA in situ) PMID:14681479; (TS28, knock-in reporter) PMID:24194600
- Rnf4: (TS18, RT-PCR) PMID:16971476; (TS23, RT-PCR) PMID:16971476; 2 more
- Chrnb4: (TS22, RNA in situ) PMID:14681479; (TS22, RNA in situ) PMID:17953485
- Adcy6 (adenylate cyclase 6): (TS22, RNA in situ) PMID:14681479; (TS22, RNA in situ) PMID:16615126; 1 more
- Avpr1a: (TS28, RT-PCR)
- Rab24: (TS28, knock-in reporter) PMID:24194600
- Mfge8: (TS28, RT-PCR) PMID:15951990; (TS23, RNA in situ) PMID:21267068
- Tgfbi: (TS23, RNA in situ) PMID:21267068
- Grm7: (TS28, RT-PCR)
- Cthrc1: (TS23, RNA in situ) PMID:21267068
- Exo1: (TS23, RNA in situ) PMID:21267068
- Tm4sf4: (TS28, knock-in reporter) PMID:24194600
- Rspo2: (TS23, RNA in situ) PMID:21267068
- Sfxn5: (TS28, knock-in reporter) PMID:24194600
- Nuf2: (TS22, RNA in situ) PMID:14681479
- Sprr2a1: (TS23, RNA in situ) PMID:21267068
- Tubb5: (TS27, northern) PMID:3839797; (TS28, northern) PMID:3839797
- Ap4e1: (TS28, knock-in reporter) PMID:24194600
- Tmod3: (TS22, RNA in situ) PMID:14681479
- Sel1l3 (sel-1 suppressor of lin-12-like 3 (C. elegans)): (TS23, RNA in situ) PMID:21267068
- Pnrc1: (TS22, RNA in situ) PMID:14681479
- Vstm5: (TS28, RT-PCR) PMID:27683913
- Rnf149: (TS22, RNA in situ) PMID:14681479
- Uqcrb: (TS28, knock-in reporter) PMID:24194600
- Serpinb5: (TS28, knock-in reporter) PMID:24194600
- Sprr2a2 (small proline-rich protein 2A2): (TS23, RNA in situ) PMID:21267068
- Psme1: (TS28, knock-in reporter) PMID:24194600
- F3: (TS28, RT-PCR) PMID:16409465
- Rpp14: (TS22, RNA in situ) PMID:14681479
- Ceacam10: (TS28, northern) PMID:10985962; (TS28, RNase protection) PMID:7744068
- Gnao1: (TS23, RNA in situ) PMID:21267068; (TS28, knock-in reporter) PMID:24194600; 1 more
- Foxo1: (TS28, knock-in reporter) PMID:24194600
- Schip1: (TS23, RNA in situ) PMID:21267068
- Dmrta2: (TS22, RNA in situ) PMID:14681479; (TS22, RT-PCR) PMID:12609607
- Ssh3: (TS23, RNA in situ) PMID:21267068
- Pcdh1: (TS23, RNA in situ) PMID:18729229
- Tmprss6: (TS28, RT-PCR) PMID:12744720
- Dennd2d (DENN domain containing 2D): (TS28, knock-in reporter) PMID:24194600
- Kcnj15: (TS22, RNA in situ) PMID:14681479; (TS25, RNA in situ) PMID:10906485; 1 more
- Poln: (TS28, knock-in reporter) PMID:24194600
- Psap: (TS28, RT-PCR) PMID:15469878; (TS22, RNA in situ) PMID:14681479
- Tagln: (TS28, RNase protection) PMID:8575061; (TS23, RNA in situ) PMID:21267068; 4 more
- Agpat1: (TS28, knock-in reporter) PMID:24194600
- Agpat3: (TS28, RT-PCR) PMID:12466854
- Prkar1b: (TS22, RNA in situ) PMID:14681479; (TS23, RNA in situ) PMID:21267068
- Rtn2: (TS22, RNA in situ) PMID:14681479; (TS28, northern) PMID:9530622
- Dnajc16: (TS28, knock-in reporter) PMID:24194600; (TS22, RNA in situ) PMID:14681479
- 4933427D14Rik: (TS28, knock-in reporter) PMID:24194600
- Mcm5: (TS22, RNA in situ) PMID:14681479
- Milr1: (TS28, knock-in reporter) PMID:24194600
- Dmrta1: (TS23, RT-PCR) PMID:16971476; (TS18, RT-PCR) PMID:16971476; 3 more
- Polr2l: (TS23, RNA in situ) PMID:21267068; (TS22, RNA in situ) PMID:14681479
- Mapk10: (TS23, RNA in situ) PMID:21267068; (TS23, RNA in situ) PMID:16632597
- Grtp1: (TS28, northern) PMID:11564724; (TS23, RNA in situ) PMID:21267068
- Unc45a: (TS28, knock-in reporter) PMID:24194600
- Tatdn2: (TS28, knock-in reporter) PMID:24194600
- Ccdc28a (coiled-coil domain containing 28A): (TS28, knock-in reporter) PMID:24194600
- Prph: (TS21, immunohistochemistry) PMID:9362461
- Ing2: (TS28, knock-in reporter) PMID:24194600
- Gata5: (TS28, knock-in reporter) PMID:24194600; (TS28, northern) PMID:9119112
- Fgfr3: (TS22, RNA in situ) PMID:14681479
- Zscan10: (TS20, RNA in situ) PMID:25111779
- Sox9: (TS22, RNA in situ) PMID:14681479
- Snx3: (TS28, knock-in reporter) PMID:24194600
- Cenph: (TS28, RT-PCR) PMID:10488063
- Snhg11: (TS23, RNA in situ) PMID:21267068
- Cldn7: (TS23, RNA in situ) PMID:21267068; (TS23, RT-PCR) PMID:22275141
- Nudt21: (TS22, RNA in situ) PMID:14681479
- Ptprs: (TS28, knock-in reporter) PMID:24194600
- Ptdss1 (phosphatidylserine synthase 1): (TS22, RNA in situ) PMID:14681479
- Xpnpep3: (TS28, knock-in reporter) PMID:24194600
- Zfp346: (TS28, knock-in reporter) PMID:24194600
- Mtpn: (TS22, RNA in situ) PMID:14681479
- Nmral1: (TS28, knock-in reporter) PMID:24194600
- Spred2: (TS19, knock-in reporter) PMID:20882678
- Adgrf5: (TS28, RT-PCR) PMID:23590306
- Xk: (TS28, knock-in reporter) PMID:24194600
- Cyb5r3: (TS28, knock-in reporter) PMID:24194600
- Abcb6: (TS28, northern) PMID:16467350
- Plin3 (perilipin 3): (TS23, RNA in situ) PMID:21267068
- Cdkn1a: (TS28, knock-in reporter) PMID:24194600; (TS22, RNA in situ) PMID:14681479
- Sox10: (TS19, knock-in reporter) PMID:23608456; (TS23, RNA in situ) PMID:21267068; 3 more
- Gpr162: (TS23, RNA in situ) PMID:21267068
- Sirt3: (TS28, knock-in reporter) PMID:24194600
- Abhd11 (abhydrolase domain containing 11): (TS23, RNA in situ) PMID:21267068
- Malat1: (TS28, RNA in situ) PMID:22718948
- Plcb1: (TS22, RNA in situ) PMID:14681479
- Sem1: (TS22, RNA in situ) PMID:14681479
- Alms1: (TS28, knock-in reporter) PMID:24194600
- Hprt1: (TS22, RNA in situ) PMID:14681479; (TS23, RNA in situ) PMID:21267068
- Nckap1l: (TS28, RT-PCR) PMID:19015308
- Dgka: (TS23, RNA in situ) PMID:21267068; (TS22, RNA in situ) PMID:14681479
- Plp1: (TS22, RNA in situ) PMID:14681479; (TS28, RT-PCR) PMID:9253653; 1 more
- Zcchc12: (TS23, RNA in situ) PMID:21267068
- Ndufa7: (TS22, RNA in situ) PMID:14681479
- Tgif2: (TS26, RT-PCR) PMID:15749073; (TS27, RT-PCR) PMID:15749073; 1 more
- Cdk1: (TS22, RNA in situ) PMID:14681479
- Kmt5c: (TS22, RNA in situ) PMID:14681479
- Paqr6: (TS23, RNA in situ) PMID:21267068
- Krt8: (TS23, RNA in situ) PMID:21267068
- Ly6e: (TS28, RT-PCR) PMID:28679758
- Ubr2: (TS28, knock-in reporter) PMID:24194600
- Ncam2: (TS28, RT-PCR) PMID:12466854; (TS22, RNA in situ) PMID:14681479
- Mir291a (microRNA 291a): (TS23, RNA in situ) PMID:21267068
- Cstb: (TS28, RT-PCR) PMID:12466854; (TS23, RNA in situ) PMID:21267068; 1 more
- Slc11a2: (TS17, western) PMID:40468068
- Rab3gap2: (TS28, knock-in reporter) PMID:24194600
- Hoxb3 (homeobox B3): (TS20, RNA in situ) PMID:1582411; (TS25, RT-PCR) PMID:16971476; 4 more
- Gpr22: (TS28, knock-in reporter) PMID:24194600
- Lratd2: (TS23, RNA in situ) PMID:21267068
- Ezh2: (TS28, RT-PCR) PMID:40923763
- Rnf25: (TS28, knock-in reporter) PMID:24194600
- Acsm2: (TS28, knock-in reporter) PMID:24194600
- Snx27: (TS28, knock-in reporter) PMID:24194600
- Aldoa: (TS22, RNA in situ) PMID:14681479; (TS22, RNA in situ) PMID:17626619; 1 more
- Sptlc3: (TS23, RNA in situ) PMID:21267068; (TS22, RNA in situ) PMID:14681479
- Pla2g2e: (TS28, knock-in reporter) PMID:24194600; (TS22, RT-PCR) PMID:16894625
- Lss: (TS28, RT-PCR) PMID:12466854; (TS22, RNA in situ) PMID:14681479
- Hbq1a: (TS28, knock-in reporter) PMID:24194600
- Igf2: (TS22, RNA in situ) PMID:14681479
- Rev3l: (TS22, RNA in situ) PMID:14681479; (TS28, knock-in reporter) PMID:24194600
- Adam33: (TS28, RT-PCR) PMID:11897009
- Vegfa: (TS22, knock-in reporter) PMID:10433823
- Fabp1 (fatty acid binding protein 1, liver): (TS28, knock-in reporter) PMID:24194600
- Vps39: (TS28, knock-in reporter) PMID:24194600
- Cep83: (TS28, knock-in reporter) PMID:24194600
- Plrg1: (TS28, northern) PMID:19307306
- Cfap126: (TS28, RT-PCR) PMID:22153975
- Llgl2 (LLGL2 scribble cell polarity complex component): (TS28, knock-in reporter) PMID:24194600; (TS23, RNA in situ) PMID:21267068
- Gaa (glucosidase, alpha, acid): (TS28, RNA in situ) PMID:10233847
- Sprr1a: (TS22, RNA in situ) PMID:14681479; (TS23, RNA in situ) PMID:21267068
- Elovl6: (TS22, RNA in situ) PMID:14681479
- Sgpp1: (TS22, RNA in situ) PMID:14681479
- Afap1l2: (TS23, RNA in situ) PMID:21267068; (TS28, knock-in reporter) PMID:24194600
- Ccl9: (TS28, knock-in reporter) PMID:24194600
- Gtf2ird1: (TS22, immunohistochemistry) PMID:12971990; (TS23, immunohistochemistry) PMID:12971990; 3 more
- Pla2g4b: (TS28, knock-in reporter) PMID:24194600
- Mcm7: (TS22, RNA in situ) PMID:14681479
- Ncoa6: (TS22, RNA in situ) PMID:14681479; (TS27, RNA in situ) PMID:10681503; 1 more
- Chrm4: (TS28, knock-in reporter) PMID:24194600
- Vegfb: (TS28, knock-in reporter) PMID:24194600
- Dner: (TS23, RNA in situ) PMID:21267068
- Ubd (ubiquitin D): (TS28, knock-in reporter) PMID:24194600
- Rarb: (TS23, RNA in situ) PMID:21267068; (TS20, RNA in situ) PMID:1966045
- Camk2n1os: (TS28, RT-PCR) PMID:20693275
- Cyp2e1: (TS28, knock-in reporter) PMID:24194600
- Mirg: (TS28, northern) PMID:19194500
- Sostdc1: (TS28, knock-in reporter) PMID:23994639; (TS28, knock-in reporter) PMID:24194600
- Il31ra: (TS28, knock-in reporter) PMID:24194600
- Pigk: (TS22, RNA in situ) PMID:14681479
- Ddo: (TS22, RNA in situ) PMID:14681479
- Grcc10: (TS28, knock-in reporter) PMID:24194600
- Cox5b-ps: (TS22, RNA in situ) PMID:14681479
- Gsta13: (TS22, RNA in situ) PMID:14681479
- Wnt5b: (TS28, knock-in reporter) PMID:24194600; (TS23, RNA in situ) PMID:21267068
- Ncmap: (TS23, RNA in situ) PMID:21267068
- Scamp5: (TS28, knock-in reporter) PMID:24194600
- Gabra4: (TS28, RT-PCR)
- Limk2: (TS28, northern) PMID:9425257; (TS28, western) PMID:16399995; 2 more
- Dcc (DCC netrin 1 receptor): (TS28, RT-PCR) PMID:8570174
- Actg1: (TS28, knock-in reporter) PMID:24194600
- Inava: (TS23, RNA in situ) PMID:21267068
- Fzd8: (TS28, RT-PCR); (TS22, RNA in situ) PMID:14681479; 1 more
- Calm3: (TS22, RNA in situ) PMID:14681479
- mt-Atp6: (TS22, RNA in situ) PMID:14681479
- Dennd2c: (TS28, knock-in reporter) PMID:24194600
- Erh: (TS22, RNA in situ) PMID:14681479
- Gsk3b: (TS28, western) PMID:20665729; (TS28, RT-PCR) PMID:28077597; 1 more
- Mfsd2a: (TS28, knock-in reporter) PMID:24194600
- Hspa12b: (TS23, RNA in situ) PMID:21267068
- Panx1: (TS28, RT-PCR) PMID:31202927
- Wnt6: (TS22, RNA in situ) PMID:14681479
- Dtna: (TS23, RNA in situ) PMID:21267068
- Prpf8: (TS28, northern) PMID:11275560
- Mir344c: (TS28, RT-PCR) PMID:27034842
- Mapk8ip2: (TS22, RNA in situ) PMID:14681479
- Gdnf: (TS18, RNA in situ) PMID:12399307; (TS21, RNA in situ) PMID:9448325
- Snurf: (TS23, RNA in situ) PMID:21267068
- Acad8: (TS22, RNA in situ) PMID:14681479
- Nrtn: (TS21, RNA in situ) PMID:9448325
- Tubb2a: (TS27, northern) PMID:3839797; (TS28, northern) PMID:3839797
- Galnt18: (TS22, RNA in situ) PMID:14681479; (TS23, RNA in situ) PMID:21267068
- Galnt1: (TS22, RNA in situ) PMID:14681479
- Eya2: (TS22, RNA in situ) PMID:9006082
- Syn3: (TS28, knock-in reporter) PMID:24194600
- Acadsb: (TS22, RNA in situ) PMID:14681479
- Tm4sf5 (transmembrane 4 superfamily member 5): (TS23, RNA in situ) PMID:21267068
- Ces2g: (TS22, RNA in situ) PMID:14681479
- Ocln: (TS22, RNA in situ) PMID:14681479
- Pkm: (TS22, RNA in situ) PMID:14681479; (TS22, RNA in situ) PMID:17626619
- Ctnna2: (TS23, RNA in situ) PMID:21267068; (TS22, RNA in situ) PMID:14681479
- Ap1ar: (TS28, knock-in reporter) PMID:24194600
- Brwd1: (TS22, RNA in situ) PMID:14681479; (TS28, RT-PCR) PMID:12466854
- Elmod2: (TS28, knock-in reporter) PMID:24194600
- Lsamp: (TS22, RNA in situ) PMID:14681479
- Becn2 (beclin 2): (TS28, RT-PCR) PMID:23954414
- Gipc1: (TS28, northern) PMID:15527962
- Cpd: (TS22, RNA in situ) PMID:14681479
- Eno1: (TS22, RNA in situ) PMID:17626619; (TS22, RNA in situ) PMID:14681479
- Snph: (TS28, knock-in reporter) PMID:24194600
- Ldha: (TS22, RNA in situ) PMID:14681479
- Get1: (TS28, knock-in reporter) PMID:24194600; (TS23, RNA in situ) PMID:21267068
- Cenpu: (TS28, western) PMID:15116101
- S100b: (TS28, RT-PCR) PMID:12466854
- Rln3: (TS28, knock-in reporter) PMID:24194600
- Hmcn2: (TS23, RNA in situ) PMID:21267068; (TS28, knock-in reporter) PMID:24194600
- Abca3: (TS28, RT-PCR) PMID:16982851; (TS28, knock-in reporter) PMID:24194600
- Srpk1: (TS22, RNA in situ) PMID:14681479
- E2f4: (TS22, RNA in situ) PMID:14681479
- Slc7a4: (TS22, RNA in situ) PMID:14681479
- Prrx1: (TS21, RT-PCR) PMID:16971476
- Hrh1: (TS28, RT-PCR) PMID:10821762
- Ptpru: (TS22, RNA in situ) PMID:14681479
- Mtor: (TS28, RT-PCR) PMID:28077597
- Plp2: (TS23, RNA in situ) PMID:21267068
- Psmf1: (TS28, knock-in reporter) PMID:24194600
- Pclaf: (TS19, RNA in situ) PMID:16815099
- Kctd1: (TS23, RNA in situ) PMID:21267068
- Nkx6-1: (TS16, immunohistochemistry) PMID:16297379; (TS23, RT-PCR) PMID:16971476; 4 more
- Gsta2: (TS22, RNA in situ) PMID:14681479
- Ndn: (TS22, RNA in situ) PMID:14681479
- Atp8a1: (TS28, RT-PCR)
- Bnip3: (TS23, RNA in situ) PMID:21267068
- Cers5: (TS28, knock-in reporter) PMID:24194600
- Ptpmt1 (protein tyrosine phosphatase, mitochondrial 1): (TS28, RT-PCR) PMID:15247229
- Notch3: (TS22, RNA in situ) PMID:14681479; (TS21, RNA in situ) PMID:15882997; 1 more
- Mdp1: (TS28, knock-in reporter) PMID:24194600
- Arhgef10 (Rho guanine nucleotide exchange factor 10): (TS28, knock-in reporter) PMID:24194600
- Apex1: (TS23, RNA in situ) PMID:21267068
- Cblc: (TS23, RNA in situ) PMID:21267068
- Ttc3: (TS18, RNA in situ) PMID:10473140; (TS22, RNA in situ) PMID:14681479; 2 more
- Rbbp4: (TS22, western) PMID:12376095
- Akr1a1: (TS28, northern) PMID:10842086; (TS22, RNA in situ) PMID:14681479
- Cdh1: (TS23, RNA in situ) PMID:21267068; (TS17, immunohistochemistry) PMID:24390927; 3 more
- Rapgef1: (TS28, knock-in reporter) PMID:24194600
- Ctdspl2 (CTD small phosphatase like 2): (TS28, knock-in reporter) PMID:24194600
- Scn11a: (TS28, RT-PCR)
- Wfs1: (TS23, RNA in situ) PMID:21267068
- Tgm3: (TS28, knock-in reporter) PMID:24194600
- Fkbpl: (TS28, knock-in reporter) PMID:24194600
- Tmprss4: (TS23, RNA in situ) PMID:21267068
- Epb41l4b: (TS23, RNA in situ) PMID:21267068
- Wnt5a: (TS20, RNA in situ) PMID:11429295; (TS22, RNA in situ) PMID:11429295; 1 more
- Pard6a: (TS28, knock-in reporter) PMID:24194600
- Auts2: (TS22, RNA in situ) PMID:14681479
- Ilk: (TS28, knock-in reporter) PMID:24194600
- Anp32a: (TS22, RNA in situ) PMID:14681479
- Bmp7: (TS21, RNA in situ) PMID:7490098; (TS17, RNA in situ) PMID:19393343
- P3h1: (TS28, knock-in reporter) PMID:24194600
- Usp25: (TS28, RT-PCR) PMID:12466854
- H2bc4: (TS28, RT-PCR) PMID:12466854; (TS22, RNA in situ) PMID:14681479
- Pigs: (TS22, RNA in situ) PMID:14681479
- Prr15: (TS23, RNA in situ) PMID:21267068
- Myo1d (myosin ID): (TS23, RNA in situ) PMID:21267068
- Gna11: (TS28, knock-in reporter) PMID:24194600
- Scn8a: (TS28, RT-PCR) PMID:9295353
- Psmg1: (TS28, RT-PCR) PMID:12466854
- Rgs13: (TS28, northern) PMID:12193720
- Dbt (dihydrolipoamide branched chain transacylase E2): (TS22, RNA in situ) PMID:14681479
- H4c8: (TS27, RT-PCR) PMID:21605641; (TS28, RT-PCR) PMID:21605641
- Pkn1: (TS28, knock-in reporter) PMID:24194600
- Dcaf10: (TS28, knock-in reporter) PMID:24194600
- Ngfr: (TS22, RNA in situ) PMID:14681479; (TS28, knock-in reporter) PMID:24194600
- Pigp (phosphatidylinositol glycan anchor biosynthesis, class P): (TS28, RT-PCR) PMID:12466854; (TS22, RNA in situ) PMID:14681479
- Dnmt3l: (TS22, RNA in situ) PMID:14681479; (TS28, northern) PMID:12787504
- Ak4: (TS22, RNA in situ) PMID:14681479; (TS23, RNA in situ) PMID:21267068
- B4galt3: (TS22, RNA in situ) PMID:14681479
- Hoxa2: (TS21, RT-PCR) PMID:16971476; (TS23, RNA in situ) PMID:21267068; 4 more
- Chrm2 (cholinergic receptor, muscarinic 2, cardiac): (TS23, RNA in situ) PMID:21267068
- Cpt1c: (TS22, RNA in situ) PMID:14681479; (TS23, RNA in situ) PMID:21267068; 1 more
- Nfrkb (nuclear factor related to kappa B binding protein): (TS22, RNA in situ) PMID:14681479
- Hnf4a: (TS27, RT-PCR) PMID:18803630; (TS28, RT-PCR) PMID:18803630; 10 more
- Gprc5d: (TS28, RT-PCR) PMID:15677768
- Cnih2: (TS22, RNA in situ) PMID:14681479
- Srcin1: (TS28, knock-in reporter) PMID:24194600
- Fscn1: (TS22, RNA in situ) PMID:15465486; (TS20, RNA in situ) PMID:15465486
- Slc9a6: (TS28, RT-PCR)
- Sprr1b: (TS28, knock-in reporter) PMID:24194600
- Abhd8: (TS28, knock-in reporter) PMID:24194600
- Clic6 (chloride intracellular channel 6): (TS28, RT-PCR) PMID:12466854
- Mettl16: (TS28, knock-in reporter) PMID:24194600
- Sgpl1: (TS28, knock-in reporter) PMID:24194600
- Nfil3: (TS28, knock-in reporter) PMID:24194600
- Tiam1: (TS28, RT-PCR) PMID:12466854
- Prmt2: (TS28, RT-PCR) PMID:12466854; (TS22, RNA in situ) PMID:14681479
- Ube2g1: (TS28, knock-in reporter) PMID:24194600
- Abcg4: (TS28, RT-PCR) PMID:12137944
- Gata3 (GATA binding protein 3): (TS22, RNA in situ) PMID:19877272
- Vil1: (TS22, knock-in reporter) PMID:19877272; (TS23, RNA in situ) PMID:21267068
- Marchf3: (TS28, knock-in reporter) PMID:24194600
- Ndufab1: (TS22, RNA in situ) PMID:14681479
- Polr3e: (TS23, RNA in situ) PMID:21267068; (TS22, RNA in situ) PMID:14681479
- Os9: (TS22, RNA in situ) PMID:14681479
- Qars1: (TS22, RNA in situ) PMID:14681479
- Prss8: (TS23, RNA in situ) PMID:21267068; (TS28, knock-in reporter) PMID:24194600; 1 more
- Cbr1: (TS28, RT-PCR) PMID:12466854; (TS22, RNA in situ) PMID:14681479
- Tubb2b: (TS28, RT-PCR) PMID:26105993
- Hoxb6: (TS25, RT-PCR) PMID:16971476; (TS18, RT-PCR) PMID:16971476; 2 more
- Il10rb: (TS28, RT-PCR) PMID:12466854; (TS22, RNA in situ) PMID:14681479
- Rnaset2a: (TS22, RNA in situ) PMID:14681479
- Scg5: (TS23, RNA in situ) PMID:21267068
- Dusp1: (TS22, RNA in situ) PMID:14681479
- Ung: (TS23, RNA in situ) PMID:21267068
- Zfand5 (zinc finger, AN1-type domain 5): (TS22, RNA in situ) PMID:14681479
- H4c9: (TS27, RT-PCR) PMID:21605641; (TS28, RT-PCR) PMID:21605641
- Slc1a5: (TS23, RNA in situ) PMID:21267068; (TS22, RNA in situ) PMID:14681479
- Lpar5: (TS28, northern) PMID:16774927
- Zmiz2: (TS17, RNA in situ) PMID:18053775
- Cmtr2: (TS28, knock-in reporter) PMID:24194600
- Ca9: (TS21, immunohistochemistry) PMID:16719910; (TS20, immunohistochemistry) PMID:16719910; 4 more
- Adcy3: (TS22, RNA in situ) PMID:14681479; (TS28, RT-PCR)
- Camp: (TS28, RT-PCR) PMID:9148921
- Mylk: (TS28, western) PMID:8764148; (TS28, northern) PMID:11121372
- Kif1b: (TS28, knock-in reporter) PMID:24194600
- Tfdp1: (TS23, western) PMID:15282318
- Pparg: (TS23, RT-PCR) PMID:16971476; (TS27, RT-PCR) PMID:22154759; 10 more
- Steap3: (TS17, western) PMID:40468068
- Acot2 (acyl-CoA thioesterase 2): (TS22, RNA in situ) PMID:14681479
- Srpx2: (TS23, RNA in situ) PMID:21267068
- Abcb7 (ATP-binding cassette, sub-family B member 7): (TS28, northern) PMID:16467350
- Prr15l: (TS28, knock-in reporter) PMID:24194600; (TS23, RNA in situ) PMID:21267068
- Rab35: (TS28, knock-in reporter) PMID:24194600
- Psmd5: (TS28, knock-in reporter) PMID:24194600
- Dpm2: (TS28, knock-in reporter) PMID:24194600
- Chrna7: (TS28, knock-in reporter) PMID:24194600
- Whamm: (TS28, knock-in reporter) PMID:24194600
- Birc5: (TS22, RNA in situ) PMID:14681479
- Pdk3: (TS22, RNA in situ) PMID:14681479
- Klhdc7a: (TS28, knock-in reporter) PMID:24194600
- Aldh1l1: (TS22, RNA in situ) PMID:14681479
- Hsd11b1: (TS22, RNA in situ) PMID:14681479
- Mrpl18: (TS28, knock-in reporter) PMID:24194600
- Pou2af1: (TS28, knock-in reporter) PMID:24194600
- Palm3: (TS23, RNA in situ) PMID:21267068
- Lypla1: (TS28, knock-in reporter) PMID:24194600
- Septin6: (TS28, knock-in reporter) PMID:24194600
- Ceacam1: (TS23, RNA in situ) PMID:2133556; (TS28, RT-PCR) PMID:11284729; 1 more
- Spire2: (TS28, northern) PMID:20723621
- Ece1: (TS28, northern) PMID:10811845
- Fhod3: (TS28, RT-PCR) PMID:26272686
- Mreg: (TS28, northern) PMID:15550542
- Elf3: (TS25, northern) PMID:9395241; (TS28, knock-in reporter) PMID:24194600; 2 more
- Galnt17: (TS28, knock-in reporter) PMID:24194600; (TS22, RNA in situ) PMID:14681479
- Pram1: (TS28, knock-in reporter) PMID:24194600
- Wdr24: (TS28, knock-in reporter) PMID:24194600
- Khdrbs3: (TS28, knock-in reporter) PMID:24194600
- Hkdc1: (TS23, RNA in situ) PMID:21267068; (TS22, RNA in situ) PMID:14681479
- Kcnq2: (TS28, RT-PCR)
- Itgav: (TS23, RNA in situ) PMID:21267068
- Aurka: (TS28, knock-in reporter) PMID:24194600
- Gli1: (TS22, RT-PCR) PMID:19877272; (TS24, RT-PCR) PMID:19877272; 3 more
- Lamb3: (TS28, knock-in reporter) PMID:24194600; (TS22, RNA in situ) PMID:8081888; 3 more
- Braf: (TS28, western) PMID:28973166
- Clu: (TS22, RNA in situ) PMID:14681479; (TS28, northern) PMID:8354695
- Bicdl1: (TS28, knock-in reporter) PMID:24194600
- Tnk2 (tyrosine kinase, non-receptor, 2): (TS28, northern) PMID:16052498; (TS28, western) PMID:16052498
- Spry4: (TS28, knock-in reporter) PMID:29964027; (TS23, RNA in situ) PMID:21267068
- Hspb8: (TS22, RNA in situ) PMID:14681479; (TS28, northern) PMID:11133685
- Gtf3c2: (TS22, RNA in situ) PMID:14681479
- Slc39a7: (TS28, knock-in reporter) PMID:24194600
- Prkg1: (TS23, RNA in situ) PMID:21267068
- Ap3s2: (TS28, knock-in reporter) PMID:24194600
- Sphk2: (TS22, RNA in situ) PMID:14681479
- Cited2 (Cbp/p300-interacting transactivator, with Glu/Asp-rich carboxy-terminal domain, 2): (TS22, RNA in situ) PMID:14681479
- Nr3c1: (TS28, RT-PCR) PMID:30698747
- Foxp4: (TS23, RNA in situ) PMID:21267068
- Bcl3: (TS28, knock-in reporter) PMID:24194600
- F11r: (TS23, RNA in situ) PMID:21267068
- Pgam2 (phosphoglycerate mutase 2): (TS22, RNA in situ) PMID:14681479; (TS22, RNA in situ) PMID:17626619
- Mir126a: (TS28, northern) PMID:18694565
- Ly6k: (TS28, RT-PCR) PMID:20920470
- Nfix: (TS22, RNA in situ) PMID:14681479
- Crk: (TS28, western) PMID:7478571
- Ptbp1: (TS28, western) PMID:27791185
- Mmp7 (matrix metallopeptidase 7): (TS28, RT-PCR) PMID:7579699
- Pnck: (TS22, RNA in situ) PMID:10673339; (TS22, RNA in situ) PMID:14681479; 1 more
- Thsd4: (TS28, RT-PCR) PMID:19940141
- Serpinb2 (serine (or cysteine) peptidase inhibitor, clade B, member 2): (TS28, knock-in reporter) PMID:24194600
- Ptma: (TS28, knock-in reporter) PMID:24194600
- Cct4: (TS28, knock-in reporter) PMID:24194600
- Asl: (TS22, RNA in situ) PMID:14681479
- Ankrd1: (TS28, knock-in reporter) PMID:24194600
- Cox5a: (TS22, RNA in situ) PMID:14681479
- Pigm: (TS28, knock-in reporter) PMID:24194600
- Shroom1: (TS22, RNA in situ) PMID:14681479
- Ide: (TS22, RNA in situ) PMID:14681479; (TS23, RNA in situ) PMID:21267068
- Tmprss15: (TS28, RT-PCR) PMID:12466854
- Dact2: (TS23, RNA in situ) PMID:21267068; (TS28, northern) PMID:16881060
- Dusp7: (TS22, RNA in situ) PMID:14681479
- Ints10: (TS28, knock-in reporter) PMID:24194600
- Cd9: (TS23, RNA in situ) PMID:21267068
- Celf2: (TS22, RT-PCR) PMID:27512039; (TS28, western) PMID:11158314
- Ryr2: (TS28, knock-in reporter) PMID:24194600
- Tspan13: (TS23, RNA in situ) PMID:21267068
- Scgn: (TS21, immunohistochemistry) PMID:20529129
- Sema7a: (TS22, RNA in situ) PMID:14681479
- Kif3c: (TS23, RNA in situ) PMID:21267068; (TS28, knock-in reporter) PMID:24194600
- Tpsab1: (TS28, RT-PCR) PMID:14583634
- Bspry: (TS23, RNA in situ) PMID:21267068
- Mcc: (TS23, RNA in situ) PMID:21267068; (TS28, RT-PCR) PMID:22016184
- Rad21: (TS22, RNA in situ) PMID:14681479
- Agr2: (TS23, RNA in situ) PMID:21267068
- Ubr4: (TS22, RNA in situ) PMID:14681479
- Anxa4: (TS23, RNA in situ) PMID:21267068
- Slc45a3: (TS22, RNA in situ) PMID:14681479
- Frs3: (TS28, RT-PCR) PMID:11335123
- Pfkm: (TS22, RNA in situ) PMID:17626619
- Mlph: (TS28, northern) PMID:11504925
- Crbn: (TS28, knock-in reporter) PMID:24194600
- Fmn1: (TS28, RT-PCR) PMID:26272686; (TS28, northern) PMID:2392150
- Smad5: (TS20, RNA in situ) PMID:9076683
- Aph1a: (TS28, knock-in reporter) PMID:24194600
- Fras1: (TS28, RT-PCR) PMID:17462874; (TS23, RNA in situ) PMID:21267068
- Thbs4: (TS28, RT-PCR)
- Ccnd2: (TS28, knock-in reporter) PMID:24194600; (TS22, RNA in situ) PMID:14681479
- Arid1b: (TS22, RNA in situ) PMID:14681479
- Stk16: (TS28, RNA in situ) PMID:9817935; (TS28, northern) PMID:9817935
- Cyp39a1: (TS22, RNA in situ) PMID:14681479
- Jtb: (TS21, RNA in situ) PMID:41155247; (TS28, knock-in reporter) PMID:24194600
